# Beta-Globulins

Organism: Homo sapiens
Source: Enrichr library PhenGenI Association 2021
Set type: genes mapped to variants associated with a trait
Resource: https://www.ncbi.nlm.nih.gov/gap/phegeni

Genes (59):
ABCC13, ARHGAP5-AS1, CAPZA3, CICP17, CNTNAP2, COCH, COTL1, DNAH17, FAM169BP, FER, GNB4, HNRNPA3P14, HSPA13, IGF1R, ITGAX, KCNB2, KCTD18, KLHL36, LHX2, LINC00670, LINC00898, LINC01015, LINC01082, LOC101927172, LOC101927284,
MEX3B, MIR148A, MIR6774, MTHFD2P7, NACAP2, NEK6, NMNAT1P2, NUBPL, OFCC1, PGPEP1L, POM121L12, PTPRD, REL, REL-DT, RNA5SP63, RNU7-51P, RPL10AP4, RPL21P16, RPL27P1, RPL7P6, RPS17P1, SLC25A48, SLC39A11, SMAD4, SNORD3P3,
SVOPL, SYNM, TBC1D22A-AS1, TBX3, TMC3, TMEM273, TMEM67, UBA52P1, UBA52P7
